Organism: Homo sapiens
Source: Harmonizome dataset HMDB Metabolites of Enzymes
Set type: metabolite
Association: protein-metabolite associations by manual literature curation
Measurement: association by literature curation

Genes (34):
- APOA1 (apolipoprotein A1)
- APOA4 (apolipoprotein A4)
- APOA5 (apolipoprotein A5)
- APOB (apolipoprotein B)
- APOC3 (apolipoprotein C3)
- APOE (apolipoprotein E)
- CD36 (CD36 molecule (CD36 blood group))
- CEL (carboxyl ester lipase)
- CES1 (carboxylesterase 1)
- CETP (cholesteryl ester transfer protein)
- CPT1A (carnitine palmitoyltransferase 1A)
- CPT1B (carnitine palmitoyltransferase 1B)
- CPT2 (carnitine palmitoyltransferase 2)
- DGAT1 (diacylglycerol O-acyltransferase 1)
- DGAT2 (diacylglycerol O-acyltransferase 2)
- LIPA (lipase A, lysosomal acid type)
- LIPC (lipase C, hepatic type)
- LIPE (lipase E, hormone sensitive type)
- LIPF (lipase F, gastric type)
- LIPG (lipase G, endothelial type)
- LPL (lipoprotein lipase)
- MGLL (monoglyceride lipase)
- MOGAT1 (monoacylglycerol O-acyltransferase 1)
- MOGAT2 (monoacylglycerol O-acyltransferase 2)
- MOGAT3 (monoacylglycerol O-acyltransferase 3)
- MTTP (microsomal triglyceride transfer protein)
- P4HB (prolyl 4-hydroxylase subunit beta)
- PLB1 (phospholipase B1)
- PNLIP (pancreatic lipase)
- PNLIPRP1 (pancreatic lipase related protein 1)
- PNLIPRP2 (pancreatic lipase related protein 2 (gene/pseudogene))
- PNPLA3 (patatin like domain 3, 1-acylglycerol-3-phosphate O-acyltransferase)
- PNPLA4 (patatin like domain 4, phospholipase and triacylglycerol lipase)
- SLC27A1 (solute carrier family 27 member 1)

Gene set: TG(24:0/22:5(7Z,10Z,13Z,16Z,19Z)/20:5(5Z,8Z,11Z,14Z,17Z))
Link: http://www.hmdb.ca/metabolites/HMDB47673
